NTRK2 (neurotrophic receptor tyrosine kinase 2)
Homo sapiens, PTMsigDB

Category: kinase substrate sites from in vitro kinase-to-phosphosite screens

Substrates and sites (38):
- NUCLEOLIN (nucleolin multifunctional protein): Y462
- NAXE (NAD(P)HX epimerase): Y152
- DYNC1LI2 (dynein cytoplasmic 1 light intermediate chain 2): Y107
- P31941-2: Y118; Y124
- UFD1 (ubiquitin recognition factor in ER associated degradation 1): Y261
- SCAMP3 (secretory carrier membrane protein 3): Y35
- UPF3B (UPF3B regulator of nonsense mediated mRNA decay): Y117
- PSMD9 (proteasome 26S subunit, non-ATPase 9): Y41
- PSMB5 (proteasome 20S subunit beta 5): Y133
- SH2D4A (SH2 domain containing 4A): Y131
- INPPL1 (inositol polyphosphate phosphatase like 1): Y190
- RANBP3 (RAN binding protein 3): Y47
- EMD (emerin): Y94
- KRI1 (KRI1 homolog): Y227
- PGAM1 (phosphoglycerate mutase 1): Y92
- OTUD4 (OTU deubiquitinase 4): Y373
- RPL23A (ribosomal protein L23a): Y74
- FAM50B (family with sequence similarity 50 member B): Y53
- HNRNPM (heterogeneous nuclear ribonucleoprotein M): Y64
- CDC123 (cell division cycle 123): Y301
- RBM3 (RNA binding motif protein 3): Y125
- CLINT1 (clathrin interactor 1): Y293
- HBS1L (HBS1 like translational GTPase): Y58
- PDLIM5 (PDZ and LIM domain 5): Y148
- CCDC124 (coiled-coil domain containing 124): Y38
- PARD3 (par-3 family cell polarity regulator): Y1043
- DSC2 (desmocollin 2): Y853
- NBN (nibrin): Y679
- PRRC2B (proline rich coiled-coil 2B): Y1141
- GTPBP4 (GTP binding protein 4): Y423
- SRRM2 (serine/arginine repetitive matrix 2): Y2693
- MATR3 (matrin 3): Y250
- RNPS1 (RNA binding protein with serine rich domain 1): Y168
- RPL9 (ribosomal protein L9): Y180
- CPSF6 (cleavage and polyadenylation specific factor 6): Y317
- SNRNP70 (small nuclear ribonucleoprotein U1 subunit 70): Y146
- CCDC86 (coiled-coil domain containing 86): Y109
- NUFIP1 (nuclear FMR1 interacting protein 1): Y247
